Organism: Homo sapiens
Source: Probes & Drugs

Targets (9):
- MAPT (microtubule associated protein tau): biochemical pActivity 4.75
- FFP: biochemical pActivity 4.75
- ALDH1A1 (aldehyde dehydrogenase 1 family member A1): biochemical pActivity 4.62
- TDP1 (tyrosyl-DNA phosphodiesterase 1): biochemical pActivity 7.0
- EGFR (epidermal growth factor receptor): inhibitor; biochemical pActivity 5.39
- KMT2A (lysine methyltransferase 2A): biochemical pActivity 4.4
- LCK (LCK proto-oncogene, Src family tyrosine kinase): inhibitor; biochemical pActivity 5.1
- MEN1 (menin 1): biochemical pActivity 4.4
- HPGD (15-hydroxyprostaglandin dehydrogenase): biochemical pActivity 5.0

Compound: LAVENDUSTIN A
